Organism: Homo sapiens
Source: miEAA, miRWalk GO mature

microRNAs (58):
hsa-let-7a-5p, hsa-let-7b-5p, hsa-let-7d-5p, hsa-let-7e-5p, hsa-miR-1-3p, hsa-miR-100-5p, hsa-miR-106b-3p, hsa-miR-10a-5p, hsa-miR-124-3p, hsa-miR-125a-5p, hsa-miR-126-3p, hsa-miR-1260b, hsa-miR-129-1-3p, hsa-miR-132-3p, hsa-miR-138-5p, hsa-miR-144-3p, hsa-miR-145-5p, hsa-miR-146a-5p, hsa-miR-148b-3p, hsa-miR-155-5p, hsa-miR-15b-5p, hsa-miR-16-5p, hsa-miR-181a-5p, hsa-miR-181b-5p, hsa-miR-186-5p,
hsa-miR-18a-5p, hsa-miR-192-5p, hsa-miR-196b-5p, hsa-miR-205-5p, hsa-miR-20a-5p, hsa-miR-21-5p, hsa-miR-215-5p, hsa-miR-218-5p, hsa-miR-222-3p, hsa-miR-224-5p, hsa-miR-26b-5p, hsa-miR-30c-5p, hsa-miR-31-3p, hsa-miR-335-5p, hsa-miR-338-5p, hsa-miR-34a-5p, hsa-miR-375-3p, hsa-miR-4326, hsa-miR-455-3p, hsa-miR-484, hsa-miR-542-3p, hsa-miR-545-3p, hsa-miR-584-5p, hsa-miR-615-3p, hsa-miR-625-5p,
hsa-miR-744-5p, hsa-mir-877, hsa-miR-877-3p, hsa-miR-9-5p, hsa-miR-92a-3p, hsa-miR-98-5p, hsa-miR-99a-5p, hsa-miR-99b-5p

microRNA set: GO0032956 regulation of actin cytoskeleton organization
